Organism: Danio rerio
Source: Alliance of Genome Resources disease annotations
Evidence codes: IEA electronic annotation

Associated genes (4):
- brca2 (BRCA2 DNA repair associated): implicated via orthology, IEA based on BRCA2 (Hsa)
- palb2 (partner and localizer of BRCA2): implicated via orthology, IEA based on PALB2 (Hsa)
- rad51c (RAD51 paralog C): implicated via orthology, IEA based on RAD51C (Hsa)
- rad51d (RAD51 paralog D): implicated via orthology, IEA based on RAD51D (Hsa)

Disease: hereditary breast ovarian cancer syndrome
A syndrome characterized by the higher than normal tendency associated with BRCA1 and BRCA2 to develop breast and ovarian cancers in genetically related families.
Identifier: DOID:5683
Synonyms: BRCA1- and BRCA2-associated hereditary breast and ovarian cancer; breast and/or ovarian cancer; breast and ovarian cancer syndrome; BROVCA1; BROVCA2; BROVCA3
Parent terms: is a autosomal dominant disease; is a breast cancer; is a ovarian cancer; is a Hereditary Neoplastic Syndromes
